Organism: Homo sapiens
Source: Harmonizome dataset DISEASES Text-mining Gene-Disease Association Evidence Scores
Set type: disease
Association: gene-disease associations from automated text-mining of biomedical literature
Measurement: association by text-mining

Genes (59):
- NEB (nebulin)
- ACTA1 (actin alpha 1, skeletal muscle)
- TPM3 (tropomyosin 3)
- TPM2 (tropomyosin 2)
- TPM1 (tropomyosin 1)
- CFL2 (cofilin 2)
- TNNT1 (troponin T1, slow skeletal type)
- KBTBD13 (kelch repeat and BTB domain containing 13)
- LMOD3 (leiomodin 3)
- C16orf82 (chromosome 16 open reading frame 82)
- SELENON (selenoprotein N)
- MYOT (myotilin)
- MYPN (myopalladin)
- TNNI2 (troponin I2, fast skeletal type)
- ACTC1 (actin alpha cardiac muscle 1)
- TNNT3 (troponin T3, fast skeletal type)
- ACTN2 (actinin alpha 2)
- RYR1 (ryanodine receptor 1)
- KLHL2 (kelch like family member 2)
- MTM1 (myotubularin 1)
- TNNT2 (troponin T2, cardiac type)
- TTN (titin)
- TNNI1 (troponin I1, slow skeletal type)
- SULT2B1 (sulfotransferase family 2B member 1)
- TCAP (titin-cap)
- CHRNG (cholinergic receptor nicotinic gamma subunit)
- MYH8 (myosin heavy chain 8)
- CFL1 (cofilin 1)
- NEXN (nexilin F-actin binding protein)
- DSTN (destrin, actin depolymerizing factor)
- CRYAB (crystallin alpha B)
- ANKRD1 (ankyrin repeat domain 1)
- GLE1 (GLE1 RNA export mediator)
- MYF6 (myogenic factor 6)
- CHRND (cholinergic receptor nicotinic delta subunit)
- HRAS (HRas proto-oncogene, GTPase)
- DMD (dystrophin)
- ZYX (zyxin)
- PALLD (palladin, cytoskeletal associated protein)
- DNAH8 (dynein axonemal heavy chain 8)
- LAMA2 (laminin subunit alpha 2)
- RAPSN (receptor associated protein of the synapse)
- VCL (vinculin)
- FHL1 (four and a half LIM domains 1)
- CUL3 (cullin 3)
- APOA2 (apolipoprotein A2)
- MYL2 (myosin light chain 2)
- ENDOG (endonuclease G)
- CHRNA1 (cholinergic receptor nicotinic alpha 1 subunit)
- NEFL (neurofilament light chain)
- DES (desmin)
- MCOLN1 (mucolipin TRP cation channel 1)
- FLNC (filamin C)
- SRF (serum response factor)
- NTRK1 (neurotrophic receptor tyrosine kinase 1)
- CKM (creatine kinase, M-type)
- LAX1 (lymphocyte transmembrane adaptor 1)
- PAX7 (paired box 7)
- CAPN3 (calpain 3)

Set: nemaline myopathy
A congenital structural myopathy characterized by generally non-progressive muscle weakness of varying severity; certain muscle fibers show the presence of rod-like structures called nemaline bodies. (Human Disease Ontology, DOID_3191)
